Organism: Homo sapiens
Source: PathWhiz, Enrichment Map gene sets

Genes (8):
PLCB1, NFKB1, ITPR1, GNG2, GNAQ, GNB1, PRKCB, HRH1

Pathway: Talastine H1-Antihistamine Action
Identifier: PW058511
